PMC10978763__F3
Homo sapiens, Harmonizome dataset PFOCR Pathway Figure Associations 2024

Polyphenols and immunomodulation: a mitochondria-centered multi-modal approach (Pathway Figure Optical Character Recognition, )

Study: PMC10978763
Link: https://pfocr.wikipathways.org/figures/PMC10978763__F3.html
Set type: pathway
Association: protein-pathway associations extracted from figures in published literature
Measurement: association by literature curation

Genes (8):
BCR, NLRP3, FAS, STAT3, AHR, MT-CO2, ICAM1, MTOR
